# atrial cardiac muscle cell development

Organism: Danio rerio
Source: FishEnrichr library Phenotype GeneRIF Predicted zscore
Set type: genes predicted for the term from their co-expression with genes already linked to it

Genes (93):
- msna (moesin a)
- tgfb2 (transforming growth factor, beta 2)
- il6st (interleukin 6 cytokine family signal transduce)
- kank2 (KN motif and ankyrin repeat domains 2)
- trim63a (tripartite motif containing 63a)
- flncb (filamin C, gamma b (actin binding protein 280))
- heg1 (heart development protein with EGF like domains 1)
- nppb (natriuretic peptide B)
- bmp10 (bone morphogenetic protein 10)
- itga5 (integrin subunit alpha 5)
- tek (TEK tyrosine kinase, endothelial)
- rock2a (rho-associated, coiled-coil containing protein kinase 2a)
- dusp6 (dual specificity phosphatase 6)
- adgra2 (adhesion G protein-coupled receptor A2)
- tnfrsf1a (tumor necrosis factor receptor superfamily, member 1a)
- mmp15b (matrix metallopeptidase 15b)
- nkx2-5 (NK2 homeobox 5)
- ldb2a (LIM domain binding 2a)
- tmem88a (transmembrane protein 88 a)
- avpr1aa (arginine vasopressin receptor 1Aa)
- plod1a (procollagen-lysine, 2-oxoglutarate 5-dioxygenase 1a)
- tgfb1a (transforming growth factor, beta 1a)
- styxl2 (serine/threonine/tyrosine interacting like 2)
- ednraa (endothelin receptor type Aa)
- kdr (kinase insert domain receptor (a type III receptor tyrosine kinase))
- hspb7 (heat shock protein family B (small) member 7)
- tll1 (tolloid-like 1)
- gata6 (GATA binding protein 6)
- zdhhc16a (zDHHC palmitoyltransferase 16a)
- macf1a (microtubule actin crosslinking factor 1a)
- igf2b (insulin like growth factor 2b)
- rbm24a (RNA binding motif protein 24a)
- ppp2r3a (protein phosphatase 2, regulatory subunit B'', alpha)
- mcamb (melanoma cell adhesion molecule b)
- sele (selectin E)
- dtnba (dystrobrevin, beta a)
- spry4 (sprouty homolog 4 (Drosophila))
- cdh2 (cadherin 2, type 1, N-cadherin (neuronal))
- mef2ca (myocyte enhancer factor 2ca)
- cav1 (caveolin 1)
- myo18ab (myosin XVIIIA b)
- jam3b (junctional adhesion molecule 3b)
- wwtr1 (WW domain containing transcription regulator 1)
- actc2 (actin, alpha, cardiac muscle 2)
- gna12a (G protein subunit alpha 12a)
- csrp1a (cysteine and glycine rich protein 1a)
- lrrc39 (leucine rich repeat containing 39)
- mustn1b (musculoskeletal, embryonic nuclear protein 1b)
- mylk3 (myosin light chain kinase 3)
- epas1b (endothelial PAS domain protein 1b)
- lrp5 (low density lipoprotein receptor-related protein 5)
- hspa12b (heat shock protein family A (Hsp70) member 12B)
- vgll4b (vestigial-like family member 4b)
- tnnt2a (troponin T type 2a (cardiac))
- rnf207b (ring finger protein 207b)
- vclb (vinculin b)
- angptl2b (angiopoietin like 2b)
- unc45b (unc-45 myosin chaperone B)
- adora2aa (adenosine A2a receptor a)
- ltbp3 (latent transforming growth factor beta binding protein 3)
- gata4 (GATA binding protein 4)
- tie1 (tyrosine kinase with immunoglobulin-like and EGF-like domains 1)
- wnt2bb (wingless-type MMTV integration site family, member 2Bb)
- gas6 (growth arrest specific 6)
- tbx20 (T-box transcription factor 20)
- plekha7a (pleckstrin homology domain containing A7a)
- tbx5a (T-box transcription factor 5a)
- ghrb (growth hormone receptor b)
- foxc1a (forkhead box C1a)
- aqp8a.1 (aquaporin 8a, tandem duplicate 1)
- mul2 (mitochondrial E3 ubiquitin protein ligase 2)
- popdc2 (popeye domain cAMP effector 2)
- cdh5 (cadherin 5)
- gata5 (GATA binding protein 5)
- bag3 (BAG cochaperone 3)
- myo1ea (myosin IEa)
- flt1 (fms related receptor tyrosine kinase 1)
- myo1cb (myosin Ic, paralog b)
- gpib (glucose-6-phosphate isomerase b)
- tgfb3 (transforming growth factor, beta 3)
- myh10 (myosin, heavy chain 10, non-muscle)
- kcnh6a (potassium voltage-gated channel subfamily H member 6a)
- trpv4 (transient receptor potential cation channel, subfamily V, member 4)
- zeb1b (zinc finger E-box binding homeobox 1b)
- nppa (natriuretic peptide A)
- cmlc1 (cardiac myosin light chain-1)
- msrb3 (methionine sulfoxide reductase B3)
- efnb2b (ephrin B2b)
- hspb11 (heat shock protein, alpha-crystallin-related, b11)
- dhh (desert hedgehog signaling molecule)
- lama5 (laminin subunit alpha 5)
- fgf3 (fibroblast growth factor 3)
- notch1b (notch receptor 1b)
